# transcription coregulator activity

Organism: Mus musculus
Source: miEAA, miRPathDB GO Molecular function mature

microRNAs (6):
mmu-miR-135a-5p, mmu-miR-135b-5p, mmu-miR-2861, mmu-miR-323-3p, mmu-miR-5104, mmu-miR-590-5p
